Organism: Rattus norvegicus
Source: Rat Genome Database disease ontology annotations
Evidence codes: ISO sequence orthology; ISS sequence or structural similarity

Genes annotated directly (3):
- Fbln5 (fibulin 5): ISO from ClinVar PMID:16652333
- Abca4 (ATP binding cassette subfamily A member 4): ISO from ClinVar PMID:10090887; ISO from ClinVar PMID:35476365
- Htra1 (HtrA serine peptidase 1): susceptibility, ISO PMID:22618592

Genes annotated directly: ISS from MouseDO (4):
Ccl2, Ccr2, Cd46, Ppargc1a

Further genes annotated to more specific terms (35):
Col2a1 Mc1r Snrnp200 C3 Vldlr Dct Lrit3 Cfi Prom1 Rdh8 Flvcr1 Hmcn1 C2 Ski Fgfr1 Apoe Cfhr1 Cngb3 C9 Elac2 Cfb Rp2 Mfsd8 Ercc6 Crx
Cryba1 Rp1l1 Elovl4 Cfh Abcb4 Crb1 Cst3 Best1 Cx3cr1 Prph2

Disease: age related macular degeneration
A degeneration of macula and posterior pole that is characterized by a loss of vision in the center of the visual field (the macula) resulting from damage to the retina and resulting in blurring of the sharp central vision.
Identifier: DOID:10871
Synonyms: age related maculopathies; age related maculopathy; senile macular degeneration; senile macular retinal degeneration
Parent terms: is a autosomal dominant disease; is a degeneration of macula and posterior pole
Child terms with annotated genes: Stargardt disease (20); age related macular degeneration 1 (6); age related macular degeneration 2 (1); age related macular degeneration 4 (1); age related macular degeneration 7 (4); age related macular degeneration 9 (1); age related macular degeneration 11 (1); age related macular degeneration 12 (1); age related macular degeneration 13 (1); age related macular degeneration 14 (4); age related macular degeneration 15 (1); age related macular degeneration 5 (1); age related macular degeneration 3 (1)
